Organism: Xenopus tropicalis
Source: Alliance of Genome Resources disease annotations
Evidence codes: IEA electronic annotation

Associated genes (38):
- togaram2 (TOG array regulator of axonemal microtubules 2): implicated via orthology, IEA based on che-12 (Cel)
- fuz (fuzzy planar cell polarity protein): implicated via orthology, IEA based on Fuz (Mmu)
- mkks (MKKS centrosomal shuttling protein): implicated via orthology, IEA based on mkks (Dre)
- spry2 (sprouty RTK signaling antagonist 2): implicated via orthology, IEA based on Spry2 (Mmu)
- vangl2 (VANGL planar cell polarity protein 2): implicated via orthology, IEA based on vangl2 (Dre)
- wdr19 (WD repeat domain 19): implicated via orthology, IEA based on Wdr19 (Mmu)
- map4k3 (mitogen-activated protein kinase kinase kinase kinase 3): implicated via orthology, IEA based on gck-2 (Cel)
- dnai4 (dynein axonemal intermediate chain 4): implicated via orthology, IEA based on dnai4 (Dre)
- ttc8 (tetratricopeptide repeat domain 8): implicated via orthology, IEA based on bbs-8 (Cel), ttc8 (Dre)
- b9d1 (B9 protein domain 1): implicated via orthology, IEA based on mksr-1 (Cel)
- b9d2 (B9 protein domain containing 2): implicated via orthology, IEA based on mksr-2 (Cel)
- cox5a (cytochrome c oxidase subunit Va): implicated via orthology, IEA based on cox5aa (Dre)
- map4k5 (mitogen-activated protein kinase kinase kinase kinase 5): implicated via orthology, IEA based on gck-2 (Cel)
- cc2d1a (coiled-coil and C2 domain containing 1A): implicated via orthology, IEA based on cc2d1a (Dre)
- cep290 (centrosomal protein 290): implicated via orthology, IEA based on cep290 (Dre)
- nherf1 (NHERF family PDZ scaffold protein 1): implicated via orthology, IEA based on nherf1a (Dre)
- map4k1 (mitogen-activated protein kinase kinase kinase kinase 1): implicated via orthology, IEA based on gck-2 (Cel)
- mks1 (Meckel syndrome, type 1): implicated via orthology, IEA based on mks-1 (Cel)
- invs (inversin): implicated via orthology, IEA based on invs (Dre)
- rab28 (RAB28, member RAS oncogene family): implicated via orthology, IEA based on rab-28 (Cel)
- prkg1 (protein kinase cGMP-dependent 1): implicated via orthology, IEA based on egl-4 (Cel)
- rpgr (retinitis pigmentosa GTPase regulator): implicated via orthology, IEA based on RPGR (Hsa)
- tulp3 (TUB like protein 3): implicated via orthology, IEA based on tulp3 (Dre)
- tmem67 (transmembrane protein 67): implicated via orthology, IEA based on tmem67 (Dre)
- cc2d2a (coiled-coil and C2 domain containing 2A): implicated via orthology, IEA based on mks-6 (Cel)
- togaram1 (TOG array regulator of axonemal microtubules 1): implicated via orthology, IEA based on che-12 (Cel)
- pkd2 (polycystin 2, transient receptor potential cation channel): implicated via orthology, IEA based on pkd2 (Dre)
- rpgrip1 (RPGR interacting protein 1): implicated via orthology, IEA based on mks-5 (Cel)
- ift57 (intraflagellar transport 57): implicated via orthology, IEA based on che-13 (Cel)
- sclt1 (sodium channel and clathrin linker 1): implicated via orthology, IEA based on Sclt1 (Mmu)
- plk4 (polo like kinase 4): implicated via orthology, IEA based on plk4 (Dre)
- rpgrip1l (RPGRIP1-like): implicated via orthology, IEA based on mks-5 (Cel)
- ift80 (intraflagellar transport 80): implicated via orthology, IEA based on ift80 (Dre)
- nphp4.2 (nephronophthisis 4, gene 2): implicated via orthology, IEA based on nphp-4 (Cel)
- bbs5 (Bardet-Biedl syndrome 5): implicated via orthology, IEA based on bbs-5 (Cel)
- kif7 (kinesin family member 7): implicated via orthology, IEA based on Kif7 (Mmu)
- nphp4 (nephrocystin 4): implicated via orthology, IEA based on nphp-4 (Cel)
- wdr11 (WD repeat domain 11): implicated via orthology, IEA based on Wdr11 (Mmu)

Further genes annotated to more specific terms (124):
- ccdc42.2 (coiled-coil domain-containing protein 40 gene 2)
- dpcd (deleted in a mouse model of primary ciliary dyskinesia)
- tmem218 (transmembrane protein 218)
- gas2l2 (growth arrest specific 2 like 2)
- cfap74 (cilia and flagella associated protein 74)
- tp73 (tumor protein p73)
- bbs1 (Bardet-Biedl syndrome 1)
- txndc15 (thioredoxin domain containing 15)
- nme5 (NME/NM23 family member 5)
- cep55 (centrosomal protein 55kDa)
- cep131 (centrosomal protein 131kDa)
- ofd1 (oral-facial-digital syndrome 1)
- ccdc42.3 (coiled-coil domain-containing protein 40 gene 3)
- pcsk5 (proprotein convertase subtilisin/kexin type 5)
- dnaaf8 (dynein axonemal assembly factor 8)
- dnaaf4 (dynein axonemal assembly factor 4)
- LOC100486474 (meckelin)
- spag1 (sperm associated antigen 1)
- ttll1 (tubulin tyrosine ligase like 1)
- odad1 (outer dynein arm docking complex subunit 1)
- arl13b (ARF like GTPase 13B)
- sdccag8 (serologically defined colon cancer antigen 8)
- cfap298 (cilia and flagella associated protein 298)
- bbs10 (Bardet-Biedl syndrome 10)
- cenpf (centromere protein F)
- LOC101734556 (phosphatidylinositol polyphosphate 5-phosphatase type IV-like)
- bbs7 (Bardet-Biedl syndrome 7)
- mbl2 (mannose binding lectin 2)
- LOC101734627 (phosphatidylinositol polyphosphate 5-phosphatase type IV-like)
- cep104 (centrosomal protein 104kDa)
- arl13a (ARF like GTPase 13A)
- ccdc40 (coiled-coil domain 40 molecular ruler complex subunit)
- zmynd10 (zinc finger MYND-type containing 10)
- brwd1 (bromodomain and WD repeat domain containing 1)
- ahi1 (Abelson helper integration site 1)
- sufu (SUFU negative regulator of hedgehog signaling)
- dnah9 (dynein, axonemal, heavy chain 9)
- znf423 (zinc finger protein 423)
- dnaaf1 (dynein axonemal assembly factor 1)
- odad4 (outer dynein arm docking complex subunit 4)
- dnaaf19 (dynein axonemal assembly factor 19)
- ciroz (ciliated left-right organizer protein containing ZP-N domains)
- bbs12 (Bardet-Biedl syndrome 12)
- mcidas (multiciliate differentiation and DNA synthesis associated cell cycle protein)
- ccno (cyclin O)
- tbc1d32 (TBC1 domain family member 32)
- lztfl1 (leucine zipper transcription factor like 1)
- cby1 (chibby 1, beta catenin antagonist)
- cfap418 (cilia and flagella associated protein 418)
- cep41 (centrosomal protein 41kDa)
- foxj1 (forkhead box J1)
- scaper (S-phase cyclin A-associated protein in the ER)
- dnajb13 (DnaJ heat shock protein family (Hsp40) member B13)
- odad3 (outer dynein arm docking complex subunit 3)
- spef2 (sperm flagellar 2)
- hydin (HYDIN, axonemal central pair apparatus protein)
- wdpcp (WD repeat containing planar cell polarity effector)
- dnai1 (dynein, axonemal, intermediate chain 1)
- rsph3 (radial spoke head 3)
- tmem107 (transmembrane protein 107)
- cfap300 (cilia and flagella associated protein 300)
- KIAA0586 (KIAA0586)
- clxn (calaxin)
- ttc12 (tetratricopeptide repeat domain 12)
- tctn3 (tectonic family member 3)
- bbs2 (Bardet-Biedl syndrome 2)
- odad2 (outer dynein arm docking complex subunit 2)
- ift172 (intraflagellar transport 172)
- ift27 (intraflagellar transport 27)
- drc1 (dynein regulatory complex subunit 1)
- pde6d (phosphodiesterase 6D)
- dnaaf11 (dynein axonemal assembly factor 11)
- tctn1 (tectonic family member 1)
- stk36 (serine/threonine kinase 36)
- drc2 (dynein regulatory complex subunit 2)
- katnip (katanin interacting protein)
- bbs9 (Bardet-Biedl syndrome 9)
- LOC101731958 (phosphatidylinositol polyphosphate 5-phosphatase type IV-like)
- slit2 (slit guidance ligand 2)
- dnah1 (dynein axonemal heavy chain 1)
- tmem231 (transmembrane protein 231)
- dnaaf5 (dynein, axonemal, assembly factor 5)
- dnal1 (dynein, axonemal, light chain 1)
- alms1 (ALMS1, centrosome and basal body associated protein)
- lrrc56 (leucine rich repeat containing 56)
- rsph6a (radial spoke head 6 homolog A)
- dnaaf3 (dynein, axonemal, assembly factor 3)
- ccdc28b (coiled-coil domain containing 28B)
- dnaaf2 (dynein, axonemal, assembly factor 2)
- LOC101735025 (phosphatidylinositol polyphosphate 5-phosphatase type IV-like)
- rsph9 (radial spoke head 9 homolog)
- nek10 (NIMA-related kinase 10)
- ift74 (intraflagellar transport 74)
- ccdc39 (coiled-coil domain 39 molecular ruler complex subunit)
- nphp1 (nephronophthisis 1 (juvenile))
- ap1b1 (adaptor related protein complex 1 subunit beta 1)
- daw1 (dynein assembly factor with WDR repeat domains 1)
- dnah7 (dynein, axonemal, heavy chain 7)
- bbs4 (Bardet-Biedl syndrome 4)
- tmem237 (transmembrane protein 237)
- KIAA0753 (KIAA0753)
- dnaaf6 (dynein axonemal assembly factor 6)
- nphp3 (nephronophthisis 3 (adolescent))
- tctn2 (tectonic family member 2)
- pibf1 (progesterone immunomodulatory binding factor 1)
- armc9 (armadillo repeat containing 9)
- arl3 (ARF like GTPase 3)
- rsph1 (radial spoke head component 1)
- cep120 (centrosomal protein 120kDa)
- LOC116409534 (phosphatidylinositol polyphosphate 5-phosphatase type IV-like)
- dnah5 (dynein axonemal heavy chain 5)
- cfap54 (cilia and flagella associated protein 54)
- cspp1 (centrosome and spindle pole associated protein 1)
- tmem138 (transmembrane protein 138)
- dnai2 (dynein axonemal intermediate chain 2)
- kif14 (kinesin family member 14)
- fam149b1 (family with sequence similarity 149 member B1)
- tubb4a (tubulin beta 4A class IVa)
- ttc21b (tetratricopeptide repeat domain 21B)
- cct5 (chaperonin containing TCP1 subunit 5)
- dnah11 (dynein axonemal heavy chain 11)
- tmem216 (transmembrane protein 216)
- drc4 (dynein regulatory complex subunit 4)
- inpp5e (inositol polyphosphate-5-phosphatase E)

Disease: ciliopathy
A syndrome associated with mutations encoding defective proteins, which result in either abnormal function formation or function of cilia.
Identifier: DOID:0060340
Synonyms: ciliopathies
Parent terms: is a monogenic disease; is a syndrome; is a Multiple Abnormalities
Child terms with annotated genes: Alstrom syndrome (1); Joubert syndrome (47); Meckel syndrome (19); Caroli disease (1); Alsahan-Harris syndrome (1); Bardet-Biedl syndrome (26); Ciliary Motility Disorders (67)
